# PMC10363146-41598 2023 38681 MOESM1 ESM.pdf-395-ZNF418 ZNF418

Organism: Homo sapiens
Source: Enrichr library Rummagene transcription factors
Set type: gene sets mined from supplementary tables of open-access papers
Resource: https://rummagene.com/

Genes (34):
DYNC1LI1, NDUFAF4, SULT4A1, TAS2R46, DMRTC1B, CHD1L, MAP3K9, DMRTC1, NAV1, DNAH14, TAS2R20, LONRF1, TAS2R45, SPTLC3, TAS2R19, LMAN1L, ARID3C, GAA, TAS2R43, SIAH1, RTN3, IER3, TAS2R30, SEC22B, LOX,
TAS2R50, TAS2R33, TAS2R31, RAD18, EEF1G, PNRC1, UTP6, DNM3, TAS2R36

Study: PMC10363146
